Organism: Danio rerio
Source: Alliance of Genome Resources disease annotations
Evidence codes: IEA electronic annotation; TAS traceable author statement

Associated genes (3):
- gys2 (glycogen synthase 2): implicated via orthology, IEA based on Glys (Dme)
- gys1 (glycogen synthase 1 (muscle)): implicated via orthology, IEA based on GYS1 (Hsa), Glys (Dme)
- epm2a (EPM2A glucan phosphatase, laforin): implicated, TAS (zf3794) PMID:39753095 | implicated via orthology, IEA based on EPM2A (Hsa), Epm2a (Mmu)

Disease: Lafora disease
A progressive myoclonus epilepsy characterized by myoclonus and/or generalized seizures, visual hallucinations, and progressive neurological decline with onset between 8 and 18 years of age that has material basis in homozygous or compound heterozygous mutation in either NHLRC1 on chromosome 6p22.3 or EPM2A on chromosome 6q24.3.
Identifier: DOID:3534
Synonyms: epilepsy, progressive myoclonic 2; EPM2; Lafora's disease; Lafora body disease; Lafora body disorder; Lafora myoclonic epilepsy
Parent terms: is a autosomal recessive disease; is a progressive myoclonus epilepsy; is a Nervous System Heredodegenerative Disorders
Child terms with annotated genes: Lafora disease 1 (1)
